GO term: oncogene-induced cell senescence
Species: Macaca mulatta
Database: Gene Ontology annotations
Description: A cellular senescence process associated with the dismantling of a cell as a response to oncogenic stress, such as the activation of the Ras oncogenic family.
Identifier: GO:0090402
Synonyms: OIS
Parent terms: is a cellular senescence
Aspect: biological process
Evidence codes: IEA electronic annotation; ISS sequence or structural similarity

Genes annotated directly (3):
- HMGA2 (high mobility group AT-hook 2): involved in, ISS
- PML (PML nuclear body scaffold): involved in, IEA
- SPI1 (Spi-1 proto-oncogene): involved in, IEA
